# APOB

Organism: Homo sapiens
Source: Enrichr library BioPlex 2017
Set type: proteins that physically interact with the named protein or belong to its complex
Resource: http://bioplex.hms.harvard.edu/

Genes (16):
RPN2 AUP1 SLC22A9 CKLF SLC10A7 TMEM128 P2RY12 TMEM41B SLC37A3 YIPF3 SLC60A1 ZDHHC11 SMPD3 SLC2A2 LITAF ZFYVE27
